Organism: Caenorhabditis elegans
Source: WormBase development annotations
Further genes annotated only to more specific terms: 3890

Genes expressed at this stage (85):
- lir-1 (BED-type domain-containing protein;LIn-26 Related): WBPaper00003532
- akt-2 (Serine/threonine-protein kinase akt-2): WBPaper00003173
- unc-84 (Nuclear migration and anchoring protein unc-84): WBPaper00003628
- ceh-14 (LIM/homeobox protein ceh-14): WBPaper00003981
- cdc-25.1 (M-phase inducer phosphatase cdc-25.1): WBPaper00034637
- egl-36 (Potassium voltage-gated channel protein egl-36): WBPaper00002851
- cyn-9 (Peptidyl-prolyl cis-trans isomerase 9): WBPaper00002957
- unc-8 (Degenerin unc-8): WBPaper00002646
- mei-2 (Meiotic spindle formation protein 2): WBPaper00004129
- fax-1 (Nuclear hormone receptor family member fax-1): WBPaper00003941
- nid-1 (Nidogen): WBPaper00004414
- che-2 (WD_REPEATS_REGION domain-containing protein): WBPaper00003761
- kin-16 (Receptor-like tyrosine-protein kinase kin-16): WBPaper00001825
- pdi-1 (Protein disulfide-isomerase 1): WBPaper00002957
- lin-4 (ncRNA): WBPaper00003583
- ptl-1 (Microtubule-associated protein): WBPaper00002601
- lev-11 (Levamisole resistant protein 11;Tropomyosin;Tropomyosin isoforms a/b/d/f;Tropomyosin isoforms c/e): WBPaper00004944
- cec-1 (Chromo domain-containing protein cec-1): WBPaper00002566
- ceh-43 (Homeobox domain-containing protein;Homeobox protein ceh-43): WBPaper00004947
- egl-19 (Voltage-dependent L-type calcium channel subunit alpha): WBPaper00002912
- unc-73 (CRAL-TRIO domain-containing protein;DH domain-containing protein;Rho guanine nucleotide exchange factor 26;Triple functional domain protein): WBPaper00003027
- cep-1 (Transcription factor cep-1): WBPaper00004919
- mef-2 (MEF2 transcription factor homolog): WBPaper00004244
- unc-68 (Ryanodine receptor): WBPaper00002749; WBPaper00003239
- ace-1 (Acetylcholinesterase 1): WBPaper00003620
- rpm-1 (E3 ubiquitin-protein ligase rpm-1): WBPaper00004147
- egl-17 (uncharacterized protein): WBPaper00003045
- lim-6 (LIM/homeobox protein lim-6): WBPaper00003509
- pah-1 (Phenylalanine-4-hydroxylase): WBPaper00003783
- ldb-1 (LIM domain-binding protein 1;LIM interaction domain-containing protein): WBPaper00004360
- lin-29 (C2H2-type domain-containing protein;Zinc finger transcription factor lin-29): WBPaper00002206
- unc-104 (Kinesin-like protein unc-104): WBPaper00004704
- daf-4 (Cell surface receptor daf-4;Serine/threonine-protein kinase receptor;receptor protein serine/threonine kinase): WBPaper00002915; WBPaper00004282
- ndg-4 (Nose resistant-to-fluoxetine protein N-terminal domain-containing protein): WBPaper00003655
- baz-2 (Bromodomain adjacent to zinc finger domain protein 2): WBPaper00003499
- ttx-3 (LIM/homeobox protein ttx-3): WBPaper00004727
- daf-7 (Dauer larva development regulatory growth factor daf-7): WBPaper00002586
- cyn-3 (Peptidyl-prolyl cis-trans isomerase 3): WBPaper00003820
- ketn-1 (Kettin homolog): WBPaper00003940
- unc-52 (Basement membrane proteoglycan;Basement membrane-specific heparan sulfate proteoglycan core protein;Ig-like domain-containing protein): WBPaper00003715
- fbf-1 (Fem-3 mRNA-binding factor 1): WBPaper00002949
- dys-1 (Dystrophin;Dystrophin-1): WBPaper00003395
- pept-3 (Peptide transporter 3): WBPaper00003971
- goa-1 (Guanine nucleotide-binding protein G(o) subunit alpha): WBPaper00002142
- kel-1 (BTB domain-containing protein): WBPaper00003638
- akt-1 (Serine/threonine-protein kinase akt-1): WBPaper00003173
- gap-2 (Ras GTPase-activating protein gap-2): WBPaper00003085
- mab-5 (Homeobox protein mab-5): WBPaper00001798
- exc-7 (RRM domain-containing protein): WBPaper00003609
- osm-3 (Osmotic avoidance abnormal protein 3): WBPaper00002154
- bli-4 (Endoprotease bli-4): WBPaper00002160
- unc-3 (Transcription factor unc-3): WBPaper00003083
- atl-1 (Serine/threonine-protein kinase ATR;non-specific serine/threonine protein kinase): WBPaper00004326
- lim-4 (LIM/homeobox protein lim-4): WBPaper00003593
- gsa-1 (Guanine nucleotide-binding protein G(s) subunit alpha): WBPaper00002864
- pgl-1 (Guanyl-specific ribonuclease pgl-1): WBPaper00003186
- egl-3 (Neuroendocrine convertase 2): WBPaper00001978
- gpb-2 (Guanine nucleotide-binding protein subunit beta-2): WBPaper00004687
- ceh-17 (Homeobox protein ceh-17): WBPaper00004283
- daf-16 (Forkhead box protein O): WBPaper00005025; WBPaper00005026
- ric-8 (Chaperone ric-8;Synembryn;Synembryn-A): WBPaper00004296
- fbf-2 (Fem-3 mRNA-binding factor 2): WBPaper00002949
- let-268 (Procollagen-lysine,2-oxoglutarate 5-dioxygenase): WBPaper00004421
- vha-11 (V-type proton ATPase subunit C): WBPaper00004341
- mec-5 (uncharacterized protein): WBPaper00002379
- dpy-18 (Prolyl 4-hydroxylase subunit alpha-1): WBPaper00004203
- eat-5 (Innexin eat-5): WBPaper00002505
- pdk-1 (3-phosphoinositide-dependent protein kinase 1): WBPaper00003568
- mab-20 (Semaphorin-2A): WBPaper00003939
- nhr-25 (Nuclear hormone receptor family member nhr-25): WBPaper00004124
- vab-15 (Homeobox protein vab-15): WBPaper00004685
- mab-9 (T-box protein 12): WBPaper00003958
- unc-40 (Netrin receptor unc-40): WBPaper00002571
- fog-2 (F-box domain-containing protein): WBPaper00004490
- unc-129 (BMP-like protein unc-129): WBPaper00003139
- unc-42 (Homeobox protein unc-42): WBPaper00003555
- osm-10 (Major sperm protein): WBPaper00003408
- unc-30 (Homeobox domain-containing protein;Homeobox protein unc-30): WBPaper00002082
- nrf-6 (Nose resistant to fluoxetine protein 6): WBPaper00003655
- sap-49 (Splicing factor 3B subunit 4): WBPaper00003326
- kin-15 (Receptor-like tyrosine-protein kinase kin-15;receptor protein-tyrosine kinase): WBPaper00001825
- csq-1 (Calsequestrin): WBPaper00004468
- unc-45 (UNC-45/Cro1/She4 central domain-containing protein): WBPaper00003423
- che-14 (SSD domain-containing protein): WBPaper00004384
- tol-1 (TIR domain-containing protein): WBPaper00004692

Genes expressed at this stage: WBPaper00001497 (4):
hsp-16.1 hsp-16.2 hsp-16.41 hsp-16.48

Genes expressed at this stage: WBPaper00002839 (8):
- gcy-8 (Receptor-type guanylate cyclase gcy-8)
- gcy-32 (Soluble guanylate cyclase gcy-32)
- gcy-6 (Receptor-type guanylate cyclase gcy-6)
- gcy-33 (Soluble guanylate cyclase gcy-33;guanylate cyclase)
- gcy-5 (Receptor-type guanylate cyclase gcy-5)
- odr-1 (guanylate cyclase)
- gcy-12 (Receptor-type guanylate cyclase gcy-12)
- gcy-7 (Guanylate cyclase;Receptor-type guanylate cyclase gcy-7)

Genes expressed at this stage: WBPaper00005064 (8):
zig-1, zig-2, zig-5, zig-4, zig-7, zig-6, zig-8, zig-3

Life stage: postembryonic Ce
The stage after hatch till death.
Identifier: WBls:0000022
Parent terms: is a occurrent; is a C. elegans life stage occurring post embryogenesis
Child terms with annotated genes: larva Ce (3694); adult Ce (3605)
